# NMB

Organism: Homo sapiens
Source: Enrichr library DepMap WG CRISPR Screens Broad CellLines 2019
Set type: genes whose CRISPR knockout reduces the fitness of a cancer cell line
Resource: https://depmap.org/

Genes (449):
ACLY MAF1 MAP4K2 NUBPL NOTCH2 DARS2 P2RX7 HNRNPA1L2 ARHGAP1 RPL26L1 SIVA1 CAMLG CLTCL1 CIMIP2A PCNP UQCR10 SLC25A42 TBC1D31 KRTAP9-4 MRPS30 DEPDC1 KIF20B FAM120A2P EPC2 COX11
KXD1 RNASEH2A TSSK1B INTS12 YTHDF2 LEO1 ASCC2 TAFA3 NGRN OXA1L CLINT1 LRIT1 MEAF6 RAB11FIP3 BRAT1 MRPL23 SOX11 NDUFB5 TRAF2 MNT FOXN4 OGDH KNTC1 DCPS SLBP
WDTC1 ATP1B3 SEPHS1 DNAJA1 FANCC ATIC MAFG STT3A UBE2E1 ATP2C1 TXN2 PDCL3 ALG8 NDUFS7 FH TRNAU1AP MTG1 HCRTR1 AKIRIN1 COA5 ADAT3 FAAP100 PEX1 KMT2D VKORC1L1
MRPL51 XYLT2 SERPING1 SMARCA4 HERC1 IDH2 RPP25L SERF2 CEP135 COX6B1 MCTP1 OR3A3 MATK STAMBP SHLD1 CHD1 MED24 KLHL25 DDX39B LIN54 FPGS SLC14A2 MRPS2 ZNRD2 BRD8
CARS2 NUP37 RPUSD4 ASF1A SPG21 CYB5R3 TAF6L REXO2 CIZ1 SMG8 FAM161B CARM1 ARMC6 BEND3 MTRF1L NDUFS8 KBTBD3 NUP50 REEP2 KIF20A GATB ZBTB39 DOCK6 C22orf46P ISL1
MTERF4 VPS45 IQCH MRPL58 SLC44A3 TMX1 PDHB WARS2 KRT17 TAF1A SCYL1 TMEM127 RPIA ANPEP HEXD UPK2 PDGFRA CHKA INS CHP1 COX19 KCNK4 PHOX2A LTB4R FEM1A
PSAT1 WASHC3 CAD COX6A1 KRT18 FOXL2 HCAR1 NDUFS1 KCNJ4 DOCK7 ACOX3 OGFOD3 APC IBA57 HERC2 JPH4 YPEL1 TFB1M PSME2 RBM4 KIF22 ZBTB7A RAB18 DMRTA2 SCO2
PLEKHN1 DDI2 VPS54 RFLNA POLG GGT1 TLX1NB RAB10 ZNF174 PGCKA1 USP14 ADPRS B3GNT4 SMARCD1 PGLS TRAPPC2L MRPL24 H1-7 FDX1 RNF123 INO80B THUMPD1 ANKRA2 TYW1B PYURF
PRAMEF17 TOR4A SRD5A3 COQ7 NSMCE4A GRXCR1 CENPP SSH1 SPDYE1 MED25 C1orf74 FUBP1 LIMS1 RFFL TP53 IRF5 C12orf76 RFK RMI2 CTXN1 PXN MED27 MAP2K7 ALX3 INO80E
RAB30 COX4I1 COX18 NOA1 CCDC92 NDUFB2 SLC35G3 GANAB TMEM204 RHBDF1 VPS72 KLF7 HEXIM1 FCMR NDUFB7 TRUB2 ARHGEF7 LRRC37A2 NT5C3A WASHC5 VPS37C IGSF3 FAAP24 COA6 PCSK9
NDUFB3 GPR137C MRPL1 NUDCD2 TRIP12 AJUBA FOXM1 POLE4 MZF1 ASL KRTAP5-3 TMEM69 FDFT1 ADPRHL1 ATP2B4 LSM10 MTERF3 MIP ALDH1L1 SMO NDUFAF6 DIS3L YWHAZ CTBP2 PUM1
FAM229A CDK10 SLC38A11 GATAD2A NDUFA13 TBP YJEFN3 PPCDC DIP2B DYNLT5 CDIN1 CHTOP COMMD8 OR2A4 ELOF1 ITGAV ACOT4 NEMF PALB2 PAICS IL12RB2 NAA40 CAMKK2 DAO TBC1D16
ENPP7 DAZAP1 IGF2BP1 TM7SF2 TSC22D2 SLC39A10 SQLE STRA13 GNPNAT1 H2BC15 GDF6 RER1 OTP SLC25A19 FBXO48 LRP1B RPRD2 CBX2 AIF1L TEPSIN TNXB LIPM DPH2 TYMS ELL3
DDA1 MAEA TRIP6 AAAS UMPS FOLH1 HAPLN4 NFATC2IP BLM ELP4 IGF1R DIPK1A IRS2 SGCE ZC3HAV1 FBXO22 MRM2 GDF1 UXS1 ZNF442 F3 UGT1A6 PHF21A SCAF8 POMT1
GATA2 AGPAT1 THAP3 CHTF18 TWF1 ZAR1 OSBPL7 CORO2A ARMC5 STPG2 MYL2 PSKH2 SPATA31A5 EPC1 UBE2Z MAP6 USP17L5 ITGA2B RBM33 LYZL4 ZC3HC1 KRAS CBLN3 MBD3L2 LMNB2
AMBRA1 GTSE1 TSSK4 RGPD2 DDX19B SNRPA RPUSD3 COX14 PRR15L JPT2 SCFD2 TNFSF11 C19orf25 SLC26A5 SLX9 KIF15 AKR7A3 MRPL47 IER3 GET4 HS6ST3 MKRN2 AREL1 POLE3 RCOR2
TUB HYAL2 SLC30A9 TRAPPC14 PACSIN3 NAGLU SNAP29 FAM110B TMEM121B RNASEH2B DERL2 NEUROG3 UBAP1L LIN28B AQP10 TRIM49C RBM5 ASCL1 ENG PAGR1 ATG2A HACD2 CNTLN MED16 HCN2
C1orf87 FURIN NSUN4 WDR83OS ASS1 TRIR SNRPB2 NXT1 PPP6R3 TM6SF1 AMY2A GIPC3 NDUFAF1 ABHD17A KDSR SLC38A2 PTCD1 DHRS2 WSB2 SLC2A1 TRIP4 WDR83 PSMD9 DOLPP1
